# familial nephrotic syndrome

Organism: Homo sapiens
Source: Alliance of Genome Resources disease annotations
Evidence codes: IEA electronic annotation

A nephrotic syndrome that has material basis in genetic mutations.

Associated genes (2):
- KAT2A (lysine acetyltransferase 2A): implicated via orthology, IEA based on Gcn5 (Dme)
- KAT2B (lysine acetyltransferase 2B): implicated via orthology, IEA based on Gcn5 (Dme)

Further genes annotated to more specific terms (34):
- NPHS2 (NPHS2 stomatin family member, podocin)
- LAMB2 (laminin subunit beta 2)
- DAAM2 (dishevelled associated activator of morphogenesis 2)
- TBC1D9B (TBC1 domain family member 9B)
- PLA2G7 (phospholipase A2 group VII)
- NPHS1 (NPHS1 adhesion molecule, nephrin)
- EMP2 (epithelial membrane protein 2)
- KANK2 (KN motif and ankyrin repeat domains 2)
- AVIL (advillin)
- NUP205 (nucleoporin 205)
- NUP107 (nucleoporin 107)
- ANXA5 (annexin A5)
- LAMA5 (laminin subunit alpha 5)
- WT1 (WT1 transcription factor)
- CCL11 (C-C motif chemokine ligand 11)
- PLCE1 (phospholipase C epsilon 1)
- TBC1D8 (TBC1 domain family member 8)
- TRPC6 (transient receptor potential cation channel subfamily C member 6)
- NUP160 (nucleoporin 160)
- ARHGDIA (Rho GDP dissociation inhibitor alpha)
- NUP133 (nucleoporin 133)
- DGKE (diacylglycerol kinase epsilon)
- KIRREL1 (kirre like nephrin family adhesion molecule 1)
- NUP93 (nucleoporin 93)
- TBC1D8B (TBC1 domain family member 8B)
- COQ8B (coenzyme Q8B)
- MAGI2 (membrane associated guanylate kinase, WW and PDZ domain containing 2)
- TBC1D9 (TBC1 domain family member 9)
- COQ8A (coenzyme Q8A)
- PTPRO (protein tyrosine phosphatase receptor type O)
- NOS1AP (nitric oxide synthase 1 adaptor protein)
- SGPL1 (sphingosine-1-phosphate lyase 1)
- NR3C1 (nuclear receptor subfamily 3 group C member 1)
- NUP85 (nucleoporin 85)

Identifier: DOID:2590
Synonyms: CNF; congenital nephrosis; congenital nephrotic syndrome; genetic nephrotic syndrome; hereditary nephrotic syndrome; hereditary nephrotic syndromes
Parent terms: is a monogenic disease; is a nephrotic syndrome
Child terms with annotated genes: nephrotic syndrome type 26 (1); nephrotic syndrome type 24 (1); nephrotic syndrome type 20 (4); RENI syndrome (1); nephrotic syndrome type 15 (1); nephrotic syndrome type 16 (1); nephrotic syndrome type 2 (6); nephrotic syndrome type 13 (1); nephrotic syndrome type 3 (1); nephrotic syndrome type 4 (1); nephrotic syndrome type 6 (1); nephrotic syndrome type 11 (1); nephrotic syndrome type 10 (1); nephrotic syndrome type 12 (1); nephrotic syndrome type 7 (1); nephrotic syndrome type 8 (1); nephrotic syndrome type 1 (2); nephrotic syndrome type 9 (2); nephrotic syndrome type 17 (1); nephrotic syndrome type 18 (1); nephrotic syndrome type 19 (1); nephrotic syndrome type 23 (1); nephrotic syndrome type 21 (1); nephrotic syndrome type 22 (1); Congenital Nephrotic Syndrome with or without Ocular Abnormalities (1)
